microRNA set: ANKRD29
Species: Homo sapiens
Database: miEAA, miRTarBase mature

microRNAs (7):
- hsa-miR-1-3p
- hsa-miR-130b-3p
- hsa-miR-132-3p
- hsa-miR-335-5p
- hsa-miR-33a-5p
- hsa-miR-340-5p
- hsa-miR-93-5p
